# Translation repressor complex

Organism: Homo sapiens
Source: Enrichr library Jensen COMPARTMENTS
Set type: proteins located in a subcellular compartment
Resource: http://compartments.jensenlab.org/

Genes (40):
- AGO2 (argonaute RISC catalytic component 2)
- CAPN3 (calpain 3)
- CHRFAM7A (CHRNA7 (exons 5-10) and FAM7A (exons A-E) fusion)
- CHRNA7 (cholinergic receptor nicotinic alpha 7 subunit)
- CPEB1 (cytoplasmic polyadenylation element binding protein 1)
- CYFIP1 (cytoplasmic FMR1 interacting protein 1)
- DCP2 (decapping mRNA 2)
- EEF1A1 (eukaryotic translation elongation factor 1 alpha 1)
- EEF2 (eukaryotic translation elongation factor 2)
- EIF2B1 (eukaryotic translation initiation factor 2B subunit alpha)
- EIF2B5 (eukaryotic translation initiation factor 2B subunit epsilon)
- EIF2S1 (eukaryotic translation initiation factor 2 subunit alpha)
- EIF4A1 (eukaryotic translation initiation factor 4A1)
- EIF4A2 (eukaryotic translation initiation factor 4A2)
- EIF4E (eukaryotic translation initiation factor 4E)
- EIF4E1B (eukaryotic translation initiation factor 4E family member 1B)
- EIF4EBP1 (eukaryotic translation initiation factor 4E binding protein 1)
- EIF4EBP2 (eukaryotic translation initiation factor 4E binding protein 2)
- EIF4G1 (eukaryotic translation initiation factor 4 gamma 1)
- FMR1 (fragile X messenger ribonucleoprotein 1)
- GGA1 (golgi associated, gamma adaptin ear containing, ARF binding protein 1)
- GGA2 (golgi associated, gamma adaptin ear containing, ARF binding protein 2)
- HNRNPF (heterogeneous nuclear ribonucleoprotein F)
- HSA-MIR-146A-5P
- NAB1 (NGFI-A binding protein 1)
- NGDN (neuroguidin)
- NME1-NME2 (NME1-NME2 readthrough)
- PINK1 (PTEN induced kinase 1)
- PRM1 (protamine 1)
- PRM2 (protamine 2)
- RBM14-RBM4 (RBM14-RBM4 readthrough)
- RBM4 (RNA binding motif protein 4)
- RELB (RELB proto-oncogene, NF-kB subunit)
- RICTOR (RPTOR independent companion of MTOR complex 2)
- RPS6KB1 (ribosomal protein S6 kinase B1)
- RPTOR (regulatory associated protein of MTOR complex 1)
- SHANK2 (SH3 and multiple ankyrin repeat domains 2)
- TLR4 (toll like receptor 4)
- TOMM20 (translocase of outer mitochondrial membrane 20)
- YBX2 (Y-box binding protein 2)
